Organism: Bos taurus
Source: Gene Ontology annotations
Aspect: biological process
Evidence codes: IBA biological aspect of ancestor; IEA electronic annotation

Genes annotated directly (7):
- ADGRB1 (adhesion G protein-coupled receptor B1): involved in, IBA; IEA
- RAC1 (Rac family small GTPase 1): involved in, IEA
- THBS1 (thrombospondin 1): involved in, IEA
- XKR4 (XK related 4): involved in, IBA
- XKR6 (XK related 6): involved in, IBA
- XKR7 (XK related 7): involved in, IBA
- XKR8 (XK related 8): involved in, IBA; IEA

GO term: engulfment of apoptotic cell
The removal of the apoptotic cell by phagocytosis, by a neighboring cell or by a phagocyte.
Identifier: GO:0043652
Synonyms: engulfment of apoptotic cell corpse; engulfment of cell corpse
Parent terms: is a phagocytosis, engulfment; part of apoptotic cell clearance
